# Triangular face

Organism: Homo sapiens
Source: DisGeNET, all sources
Class: Finding

Score 0.1 to 0.3 (111):
- JAG1 (jagged canonical Notch ligand 1)
- ATP6V1A (ATPase H+ transporting V1 subunit A)
- ATP6V1E1 (ATPase H+ transporting V1 subunit E1)
- BMP1 (bone morphogenetic protein 1)
- BRAF (B-Raf proto-oncogene, serine/threonine kinase)
- BUB1 (BUB1 mitotic checkpoint serine/threonine kinase)
- BUB1B (BUB1 mitotic checkpoint serine/threonine kinase B)
- CBL (Cbl proto-oncogene)
- SERPINH1 (serpin family H member 1)
- CDC6 (cell division cycle 6)
- COL1A1 (collagen type I alpha 1 chain)
- COL1A2 (collagen type I alpha 2 chain)
- COL5A1 (collagen type V alpha 1 chain)
- COL5A2 (collagen type V alpha 2 chain)
- DDX3X (DEAD-box helicase 3 X-linked)
- DYRK1A (dual specificity tyrosine phosphorylation regulated kinase 1A)
- BPTF (bromodomain PHD finger transcription factor)
- GBA1 (glucosylceramidase beta 1)
- IGF1R (insulin like growth factor 1 receptor)
- IGF2 (insulin like growth factor 2)
- KCNJ1 (potassium inwardly rectifying channel subfamily J member 1)
- KCNJ2 (potassium inwardly rectifying channel subfamily J member 2)
- KRAS (KRas proto-oncogene, GTPase)
- TRIM37 (tripartite motif containing 37)
- MVK (mevalonate kinase)
- MYCN (MYCN proto-oncogene, bHLH transcription factor)
- MYH3 (myosin heavy chain 3)
- NONO (non-POU domain containing octamer binding)
- NOTCH2 (notch receptor 2)
- NRAS (NRAS proto-oncogene, GTPase)
- PEX13 (peroxisomal biogenesis factor 13)
- PEX14 (peroxisomal biogenesis factor 14)
- PIK3R1 (phosphoinositide-3-kinase regulatory subunit 1)
- PLOD2 (procollagen-lysine,2-oxoglutarate 5-dioxygenase 2)
- MAP2K1 (mitogen-activated protein kinase kinase 1)
- PSMD12 (proteasome 26S subunit, non-ATPase 12)
- PTPN11 (protein tyrosine phosphatase non-receptor type 11)
- NECTIN1 (nectin cell adhesion molecule 1)
- PEX19 (peroxisomal biogenesis factor 19)
- PYCR1 (pyrroline-5-carboxylate reductase 1)
- ALDH18A1 (aldehyde dehydrogenase 18 family member A1)
- RAF1 (Raf-1 proto-oncogene, serine/threonine kinase)
- RASA2 (RAS p21 protein activator 2)
- RIT1 (Ras like without CAAX 1)
- RPS6KA3 (ribosomal protein S6 kinase A3)
- RRAS (RAS related)
- SMARCA2 (SWI/SNF related BAF chromatin remodeling complex subunit ATPase 2)
- SOS1 (SOS Ras/Rac guanine nucleotide exchange factor 1)
- SOS2 (SOS Ras/Rho guanine nucleotide exchange factor 2)
- ABCC8 (ATP binding cassette subfamily C member 8)
- TALDO1 (transaldolase 1)
- TBX2 (T-box transcription factor 2)
- TNNI2 (troponin I2, fast skeletal type)
- TRPS1 (transcriptional repressor GATA binding 1)
- XRCC4 (X-ray repair cross complementing 4)
- ZNF148 (zinc finger protein 148)
- HMGA2 (high mobility group AT-hook 2)
- LZTR1 (leucine zipper like post translational regulator 1)
- SYNGAP1 (synaptic Ras GTPase activating protein 1)
- AP1S2 (adaptor related protein complex 1 subunit sigma 2)
- HERC1 (HECT and RLD domain containing E3 ubiquitin protein ligase family member 1)
- BUB3 (BUB3 mitotic checkpoint protein)
- TRIP13 (thyroid hormone receptor interactor 13)
- EIF2AK3 (eukaryotic translation initiation factor 2 alpha kinase 3)
- CEP57 (centrosomal protein 57)
- TMEM94 (transmembrane protein 94)
- CUL7 (cullin 7)
- SEC24D (SEC24 homolog D, COPII component)
- MAFB (MAF bZIP transcription factor B)
- MED12 (mediator complex subunit 12)
- HUWE1 (HECT, UBA and WWE domain containing E3 ubiquitin protein ligase 1)
- PQBP1 (polyglutamine binding protein 1)
- AGPAT2 (1-acylglycerol-3-phosphate O-acyltransferase 2)
- STAG2 (STAG2 cohesin complex component)
- RAI1 (retinoic acid induced 1)
- SRCAP (Snf2 related CREBBP activator protein)
- POLR3A (RNA polymerase III subunit A)
- MRAS (muscle RAS oncogene homolog)
- OBSL1 (obscurin like cytoskeletal adaptor 1)
- MED13L (mediator complex subunit 13L)
- KAT6B (lysine acetyltransferase 6B)
- LEMD3 (LEM domain containing 3)
- ORC6 (origin recognition complex subunit 6)
- POC1A (POC1 centriolar protein A)
- BSCL2 (BSCL2 lipid droplet biogenesis associated, seipin)
- ANKRD11 (ankyrin repeat domain 11)
- PYCR2 (pyrroline-5-carboxylate reductase 2)
- SLC25A24 (solute carrier family 25 member 24)
- SLC45A1 (solute carrier family 45 member 1)
- LARP7 (La ribonucleoprotein 7, transcriptional regulator)
- FANCI (FA complementation group I)
- MCTP2 (multiple C2 and transmembrane domain containing 2)
- ADGRG6 (adhesion G protein-coupled receptor G6)
- TRMT5 (tRNA methyltransferase 5)
- FKBP10 (FKBP prolyl isomerase 10)
- PIEZO2 (piezo type mechanosensitive ion channel component 2)
- DCAF17 (DDB1 and CUL4 associated factor 17)
- SPRTN (SprT-like N-terminal domain)
- CCDC8 (coiled-coil domain containing 8 subunit of 3M complex)
- KLC4 (kinesin light chain 4)
- HS6ST2 (heparan sulfate 6-O-sulfotransferase 2)
- A2ML1 (alpha-2-macroglobulin like 1)
- SPRED1 (sprouty related EVH1 domain containing 1)
- ARX (aristaless related homeobox)
- FLCN (folliculin)
- EBF3 (EBF transcription factor 3)
- PTF1A (pancreas associated transcription factor 1a)
- NALCN (sodium leak channel, non-selective)
- H19 (H19 imprinted maternally expressed transcript)
- UNC80 (unc-80 subunit of NALCN channel complex)
- IFITM5 (interferon induced transmembrane protein 5)

UMLS: C1835884
